Extraskeletal myxoid chondrosarcoma
Homo sapiens, Orphanet rare diseases and associated genes

A rare soft tissue sarcoma characterized by a lesion in the deep soft tissues of the proximal extremities and limb girdles, composed of malignant chondroblast-like cells arranged in cords, clusters, or networks, and an abundant myxoid matrix. The tumor is typically encased by a pseudocapsule and divided into multiple nodules by fibrous septa. Patients present with a soft tissue mass which can be painful and may ulcerate the skin or restrict range of motion if located next to joints. Despite prolonged survival, local recurrence and metastasis are frequent.

Identifier: ORPHA:209916
Parent terms: is a Soft tissue sarcoma

Associated genes (5):
- TCF12 (transcription factor 12): part of a fusion gene, PMID:11156374
- EWSR1 (EWS RNA binding protein 1): part of a fusion gene, PMID:18855877
- NR4A3 (nuclear receptor subfamily 4 group A member 3): part of a fusion gene, PMID:18855877
- TAF15 (TATA-box binding protein associated factor 15): part of a fusion gene, PMID:18330903
- TFG (trafficking from ER to golgi regulator): part of a fusion gene, PMID:22581839
